Organism: Candida albicans SC5314
Source: Candida Genome Database phenotype annotations

Genes whose perturbation gives this phenotype (1):
- MRS4 (Fe(2+) transporter): null, homozygous diploid, classical genetics, increased cell surface ferric reductase activity and increased cellular iron content PMID:37432019

Phenotype: utilization of iron source: increased
The ability to utilize the specified compound as a source of iron.
